# Fukuyama Type Congenital Muscular Dystrophy

Organism: Homo sapiens
Source: Enrichr library DisGeNET
Set type: genes associated with a disease
Resource: https://www.disgenet.org

Genes (26):
- ANO5 (anoctamin 5)
- AQP4 (aquaporin 4)
- B3GALNT2 (beta-1,3-N-acetylgalactosaminyltransferase 2)
- B4GAT1 (beta-1,4-glucuronyltransferase 1)
- CD109 (CD109 molecule)
- CRPPA (CDP-L-ribitol pyrophosphorylase A)
- DAG1 (dystroglycan 1)
- DMD (dystrophin)
- DYSF (dysferlin)
- EIF3A (eukaryotic translation initiation factor 3 subunit A)
- FKRP (fukutin related protein)
- FKTN (fukutin)
- GMPPB (GDP-mannose pyrophosphorylase B)
- LAMA2 (laminin subunit alpha 2)
- LARGE1 (LARGE xylosyl- and glucuronyltransferase 1)
- MDC1B (Muscular dystrophy, congenital, 1B)
- MYF6 (myogenic factor 6)
- MYOG (myogenin)
- POLA1 (DNA polymerase alpha 1, catalytic subunit)
- POMGNT1 (protein O-linked mannose N-acetylglucosaminyltransferase 1 (beta 1,2-))
- POMGNT2 (protein O-linked mannose N-acetylglucosaminyltransferase 2 (beta 1,4-))
- POMK (protein O-mannose kinase)
- POMT1 (protein O-mannosyltransferase 1)
- POMT2 (protein O-mannosyltransferase 2)
- RXYLT1 (ribitol xylosyltransferase 1)
- ZC4H2 (zinc finger C4H2-type containing)
